# trigeminal nerve structural organization (GO:0021637)

Organism: Mus musculus
Source: miEAA, GO Annotations indirect mature

microRNAs (13):
- mmu-miR-5121
- mmu-miR-743b-3p
- mmu-miR-1969
- mmu-miR-200a-3p
- mmu-miR-139-3p
- mmu-miR-124-3p
- mmu-miR-466i-3p
- mmu-miR-362-3p
- mmu-miR-3967
- mmu-miR-194-5p
- mmu-miR-743a-3p
- mmu-miR-329-3p
- mmu-miR-15a-5p
